Organism: Homo sapiens
Source: Rat Genome Database disease ontology annotations
Evidence codes: ISO sequence orthology

Genes annotated directly (3):
- IL10 (interleukin 10): treatment, ISO PMID:22553604
- IL1B (interleukin 1 beta): ISO PMID:9618720
- PPARG (peroxisome proliferator activated receptor gamma): ISO PMID:24194635

Disease: Eye Burns
Injury to any part of the eye by extreme heat, chemical agents, or ultraviolet radiation.
Identifier: DOID:9000173
Synonyms: Eye Burn
Parent terms: is a Eye Injuries; is a Burns
